Organism: Homo sapiens
Source: Enrichr library Virus-Host PPI P-HIPSTer 2020
Set type: human proteins that interact, or are predicted to interact, with a virus or viral protein
Resource: http://phipster.org/

Genes (57):
- AP2A1 (adaptor related protein complex 2 subunit alpha 1)
- APP (amyloid beta precursor protein)
- ARHGEF4 (Rho guanine nucleotide exchange factor 4)
- ATM (ATM serine/threonine kinase)
- B2M (beta-2-microglobulin)
- BAG3 (BAG cochaperone 3)
- BRCA1 (BRCA1 DNA repair associated)
- CD8A (CD8 subunit alpha)
- CDK2 (cyclin dependent kinase 2)
- CSNK2A1 (casein kinase 2 alpha 1)
- CTNNB1 (catenin beta 1)
- EGFR (epidermal growth factor receptor)
- ENO1 (enolase 1)
- EP300 (EP300 lysine acetyltransferase)
- ERBB2 (erb-b2 receptor tyrosine kinase 2)
- ERBB3 (erb-b2 receptor tyrosine kinase 3)
- EZR (ezrin)
- FLNA (filamin A)
- FN1 (fibronectin 1)
- GRB2 (growth factor receptor bound protein 2)
- GRK2 (G protein-coupled receptor kinase 2)
- HLA-A (major histocompatibility complex, class I, A)
- HSPA5 (heat shock protein family A (Hsp70) member 5)
- IGSF8 (immunoglobulin superfamily member 8)
- ITGA4 (integrin subunit alpha 4)
- KIR3DS1 (killer cell immunoglobulin like receptor, three Ig domains and short cytoplasmic tail 1)
- LGALS1 (galectin 1)
- LILRB1 (leukocyte immunoglobulin like receptor B1)
- LILRB2 (leukocyte immunoglobulin like receptor B2)
- MSN (moesin)
- NFKB1 (nuclear factor kappa B subunit 1)
- NPM1 (nucleophosmin 1)
- PFAS (phosphoribosylformylglycinamidine synthase)
- PIK3R1 (phosphoinositide-3-kinase regulatory subunit 1)
- PSMB6 (proteasome 20S subunit beta 6)
- RELA (RELA proto-oncogene, NF-kB subunit)
- SFN (stratifin)
- SQSTM1 (sequestosome 1)
- SRC (SRC proto-oncogene, non-receptor tyrosine kinase)
- STAT1 (signal transducer and activator of transcription 1)
- STAT3 (signal transducer and activator of transcription 3)
- SUMO1 (small ubiquitin like modifier 1)
- SUMO2 (small ubiquitin like modifier 2)
- TARS1 (threonyl-tRNA synthetase 1)
- TERF1 (telomeric repeat binding factor 1)
- TERF2 (telomeric repeat binding factor 2)
- THBS1 (thrombospondin 1)
- TRIM21 (tripartite motif containing 21)
- UBC (ubiquitin C)
- UBD (ubiquitin like modifier D)
- VCAM1 (vascular cell adhesion molecule 1)
- YWHAB (tyrosine 3-monooxygenase/tryptophan 5-monooxygenase activation protein beta)
- YWHAE (tyrosine 3-monooxygenase/tryptophan 5-monooxygenase activation protein epsilon)
- YWHAG (tyrosine 3-monooxygenase/tryptophan 5-monooxygenase activation protein gamma)
- YWHAH (tyrosine 3-monooxygenase/tryptophan 5-monooxygenase activation protein eta)
- YWHAQ (tyrosine 3-monooxygenase/tryptophan 5-monooxygenase activation protein theta)
- YWHAZ (tyrosine 3-monooxygenase/tryptophan 5-monooxygenase activation protein zeta)

Gene set: Norovirus Hu/GII.4/NIHIC35/2013/USA capsid protein VP1 (gene: VP1)
